microRNA set: Benzo(a)pyrene
Species: Mus musculus
Database: miEAA, SM2miR mature

microRNAs (6):
mmu-miR-122-5p, mmu-miR-142a-5p, mmu-miR-150-5p, mmu-miR-29b-3p, mmu-miR-34b-5p, mmu-miR-34c-5p
